GO term: positive regulation of bleb assembly
Species: Homo sapiens
Database: Gene Ontology annotations
Description: Any process that activates or increases the frequency, rate or extent of bleb assembly.
Identifier: GO:1904172
Synonyms: positive regulation of cell blebbing; up regulation of bleb assembly; up regulation of cell blebbing; up-regulation of bleb assembly; up-regulation of cell blebbing; upregulation of bleb assembly
Parent terms: is a positive regulation of plasma membrane bounded cell projection assembly; is a regulation of bleb assembly
Regulates: positively regulates bleb assembly
Aspect: biological process
Evidence codes: IMP mutant phenotype

Genes annotated directly (2):
- ANLN (anillin, actin binding protein): involved in, IMP PMID:23870127
- P2RX7 (purinergic receptor P2X 7): involved in, IMP PMID:25651887
